# HER2 (erb-b2 receptor tyrosine kinase 2)

Organism: Homo sapiens
Source: KEA3, The Kinase Library library
Content: substrates predicted from peptide-array kinase motifs

Predicted substrates (71):
- LRRK1 (leucine rich repeat kinase 1)
- KCNB1 (potassium voltage-gated channel subfamily B member 1)
- PTPN11 (protein tyrosine phosphatase non-receptor type 11)
- MAGED2 (MAGE family member D2)
- DDX41 (DEAD-box helicase 41)
- LSM14B (LSM family member 14B)
- ARNT (aryl hydrocarbon receptor nuclear translocator)
- EPHA7 (EPH receptor A7)
- VAV2 (vav guanine nucleotide exchange factor 2)
- FLNB (filamin B)
- BCAR3 (BCAR3 adaptor protein, NSP family member)
- ACLY (ATP citrate lyase)
- CD22 (CD22 molecule)
- IKZF3 (IKAROS family zinc finger 3)
- AFDN (afadin, adherens junction formation factor)
- PLEC (plectin)
- ARHGAP35 (Rho GTPase activating protein 35)
- MARVELD3 (MARVEL domain containing 3)
- RGS19 (regulator of G protein signaling 19)
- MFAP1 (microfibril associated protein 1)
- ARHGEF40 (Rho guanine nucleotide exchange factor 40)
- CD226 (CD226 molecule)
- HNF4A (hepatocyte nuclear factor 4 alpha)
- ARHGEF15 (Rho guanine nucleotide exchange factor 15)
- ARHGAP5 (Rho GTPase activating protein 5)
- TRIOBP (TRIO and F-actin binding protein)
- EIF1 (eukaryotic translation initiation factor 1)
- DOCK10 (dedicator of cytokinesis 10)
- PLEKHA6 (pleckstrin homology domain containing A6)
- PPP2R5E (protein phosphatase 2 regulatory subunit B'epsilon)
- KLC2 (kinesin light chain 2)
- PPBP (pro-platelet basic protein)
- VAV1 (vav guanine nucleotide exchange factor 1)
- GCSAM (germinal center associated signaling and motility)
- MCC (MCC regulator of Wnt signaling pathway)
- CBLB (Cbl proto-oncogene B)
- TACC3 (transforming acidic coiled-coil containing protein 3)
- ZNF169 (zinc finger protein 169)
- CSF2RB (colony stimulating factor 2 receptor subunit beta)
- TMOD3 (tropomodulin 3)
- PRKCD (protein kinase C delta)
- GTF2I (general transcription factor IIi)
- ARHGEF10L (Rho guanine nucleotide exchange factor 10 like)
- HNRNPR (heterogeneous nuclear ribonucleoprotein R)
- PLXNB1 (plexin B1)
- CEP68 (centrosomal protein 68)
- CHERP (calcium homeostasis endoplasmic reticulum protein)
- EML4 (EMAP like 4)
- NIPSNAP1 (nipsnap homolog 1)
- LURAP1L (leucine rich adaptor protein 1 like)
- TRAF3IP2 (TRAF3 interacting protein 2)
- LRBA (LPS responsive beige-like anchor protein)
- FGFR4 (fibroblast growth factor receptor 4)
- NEDD9 (neural precursor cell expressed, developmentally down-regulated 9)
- ERBIN (erbb2 interacting protein)
- FLNC (filamin C)
- NOX5 (NADPH oxidase 5)
- FLT3 (fms related receptor tyrosine kinase 3)
- PLEKHA7 (pleckstrin homology domain containing A7)
- KCTD12 (potassium channel tetramerization domain containing 12)
- ERBB3 (erb-b2 receptor tyrosine kinase 3)
- ARHGAP30 (Rho GTPase activating protein 30)
- FCRL3 (Fc receptor like 3)
- ABLIM3 (actin binding LIM protein family member 3)
- AFAP1L2 (actin filament associated protein 1 like 2)
- HDAC3 (histone deacetylase 3)
- EIF1B (eukaryotic translation initiation factor 1B)
- HSPA4 (heat shock protein family A (Hsp70) member 4)
- AHNAK (AHNAK nucleoprotein)
- ALOX5 (arachidonate 5-lipoxygenase)
- IRS2 (insulin receptor substrate 2)
